intracranial hypertension
Mus musculus, Alliance of Genome Resources disease annotations

A brain disease that is characterized by high pressure inside the skull, the brain tissue and cerebrospinal fluid, has symptom headache, has symptom vomiting, has symptom altered mental status, has symptom papilledema.

Identifier: DOID:9428
Synonyms: elevated ICP (intracranial pressure); Elevated Intracranial Pressure; ICP (intracranial pressure) elevation; ICP (intracranial pressure) increase; intracranial pressure increase; raised intracranial pressure
Parent terms: is a brain disease
Child terms with annotated genes: hypertensive encephalopathy (2)
Evidence codes: IEA electronic annotation

Associated genes (3):
- Aqp1 (aquaporin 1): marker via orthology, IEA based on AQP1 (Hsa)
- Htr5a (5-hydroxytryptamine (serotonin) receptor 5A): marker via orthology, IEA based on HTR5A (Hsa)
- Kcns1 (K+ voltage-gated channel, subfamily S, 1): marker via orthology, IEA based on KCNS1 (Hsa)

Further genes annotated to more specific terms (2):
- Ppara (peroxisome proliferator activated receptor alpha)
- Bdnf (brain derived neurotrophic factor)
